MKX (mohawk homeobox)
Homo sapiens, ChEA3 tissue library, ovary

Content: genes co-expressed with the factor in samples of this tissue

Co-expressed genes (300):
HMGN1P17, LRP6, MTREX, SLC6A13, CREBL2, OLIG3, RP11-119H12.5, PARP8, LDHB, PLXNA4, TAS2R14, ECEL1, HMX3, RP11-554D14.2, ERC1, LAMP5, AP000322.53, CH507-396I9.3, GPR19, SCG5, RP11-554D14.4, RP11-529A4.4, GPX8, SMIM10L1, LINC03043,
ING4, DACH1, KDM5A, EPHA7, NTF3, NCAPD2, WNK1, PRSS56, AC009237.17, AC009238.7, CD9, DHX29, FKBP4, MSANTD3-TMEFF1, CYYR1, CNMD, ADIPOR2, RP13-266I11.1, RP11-554D14.3, RECQL, M6PR, MRGPRX4, RCC2, IGKV2OR2-10, RP11-583F24.3,
PLEKHA5, PRR4, OR1R1, OR3A2, SLC9A2, TULP3, GOLT1B, AMOT, ETV6, TM7SF3, FGF17, APLF, RHNO1, NECAP1, HTR1F, XPOT, ZBTB26, RAD51AP1, SPX, ADGRL3, ADGRG2, CHD4, RP11-705C15.2, CST11, DIMT1,
SIKE1, TYRP1, STRBP, XXBAC-BPG32J3.20, AC009237.16, TSEN15, ZNF512, LRRC23, OR7E140P, USP5, PSIP1, BUD31P2, FGD4, XKR7, SINHCAF, LRP4, RP11-369J21.13, MACROH2A2, SEZ6, B4GALT5, C2CD5, FGFR1OP2, RPL35P5, TPM4, RPS4X,
IQGAP2, RP11-30H9.1, ZBTB6, SIX4, MED21, MSH2, IFT52, PAIP1, PRSS33, PSAT1, ITM2C, TP53RK, SLCO1A2, RP11-27I1.4, NELL1, RBBP9, RPL21P54, MMP24, TRAM1L1, CSTF2T, BICD1, MAP4K3, SMARCA5, CDC14A, EIF4G3,
MSANTD4, APP, NAP1L1, PPP2R2A, POLR2B, SUN3, DSCC1, TARS1, TIGD4, PAIP2B, SELENOI, EIF2AK1, DHX57, SMARCAD1, ZNF260, RPL6, CPLX4, RSL24D1P6, STOX1, YWHAB, RAVER2, GAPDHP22, MOCS2, ADAMTS18, RDH14,
RPS15AP36, TULP3P1, NTRK2, SNX18, LINC03041, RPL22, RP11-216L13.16, DEFB105A, ANO2, LRRC8D, ETV5, PHF6, PNMA8A, AP000648.6, TM9SF4, IARS1, KIF2A, FGF3, CPSF3, FANCB, HNRNPLL, TNFRSF19, EPRS1, GLCE, BORCS5,
RP11-78F17.3, GTF3C4, DUXAP8, PPP3R1, RIMOC1, DPM1, PRICKLE1, PLPP3, FZD6, RAI14, POFUT1, RP11-243J16.8, RHOQ, TMEM128, CCDC77, LIX1, AGBL5, AC092013.1, OR7E130P, DEPDC1B, COLGALT2, DEFB109D, CST9LP2, PHB2, RAB10,
BTG1P1, GOLPH3, ZBTB33, RP11-12A20.12, PLEKHG1, RP11-440D17.6, TAS2R38, LIN9, RPS24, UBTD2, OR8T1P, RP11-339B21.8, TMEM260, EIF3F, ARL13B, PYROXD1, ACKR3, EXTL2, ASNS, SEPHS1, CCDC92B, RP11-548K12.13, SPATA45, SPOCK3, TPX2,
IPO11, SLC71A1, RP11-111K18.1, HNRNPA1, NDC1, SLC71A2, MOB1A, ASXL1, RAB39B, LNP1, ANKHD1-EIF4EBP3, ATXN7L3B, FGF21, TET1, VN1R42P, ST13, FERRY3, INTS13, MSH6, CDKL4, COPG2, MMRN1, DDX50, DHX40, CERS6,
PDIK1L, GAGE12C, GAGE12D, SLC38A1, RP11-562I5.2, IPO7, STAU1, BBS10, FYN, CTB-52I2.4, WDR35, GNAS, B4GALNT3, IFT74, TMEM221, AEBP2, TMEFF1, C5orf34, YWHAQ, SCYL2, AP3M1, OR2C3, PHC1P1, HNRNPR, TFAM,
GAPVD1, SPOCK2, HPSE2, ZNF664, CSE1L, TENM3, CSDE1, DCLRE1A, EEF1G, AC006449.1, AC006449.2, C4orf46, RP11-23J9.6, WBP11, KRAS, RABGAP1, PDPN, KAZALD1, RP11-803B1.3, GPC4, EYA4, PREPL, ZBTB5, FKTN, TAF2
